Structure: lens fiber
Species: Mus musculus
Database: Alliance of Genome Resources curated wild-type expression
Identifier: EMAPA:17841
Parent terms: part of lens
Child terms with annotated genes: anterior lens fiber (5); posterior lens fiber (10)
Aspect: anatomical structure

Genes expressed here (186):
- Tob1: (TS24, immunohistochemistry) PMID:38165569; (TS27, RT-PCR) PMID:38165569; 1 more
- Prox1: (TS22, immunohistochemistry) PMID:32594240; (TS22, immunohistochemistry) PMID:30929925; 6 more
- Chmp4b: (TS28, RNA in situ) PMID:31404815; (TS27, RNA in situ) PMID:31404815
- Hey1: (TS25, RNA in situ) PMID:10415358
- Rapgef5: (TS24, RNA in situ) PMID:31163262
- Slc7a11: (TS28, immunohistochemistry) PMID:31396687; (TS24, immunohistochemistry) PMID:31396687; 1 more
- Foxl2 (forkhead box L2): (TS22, RNA in situ) PMID:11175783
- Slc6a13: (TS24, immunohistochemistry) PMID:18985723; (TS27, immunohistochemistry) PMID:18985723
- Glis1: (TS23, RNA in situ) PMID:12385751
- Cdc27: (TS22, immunohistochemistry) PMID:17215516
- Crybb1: (TS24, RNA in situ) PMID:8817455
- Hmgn1: (TS28, RT-PCR) PMID:18502697; (TS28, immunohistochemistry) PMID:18502697; 1 more
- Pdia2: (TS28, immunohistochemistry) PMID:21044701; (TS22, immunohistochemistry) PMID:21044701; 2 more
- Tjp1: (TS28, immunohistochemistry) PMID:26231217
- Dlx2: (TS26, immunohistochemistry) PMID:17969168; (TS24, immunohistochemistry) PMID:17969168; 2 more
- Slc3a2: (TS28, immunohistochemistry) PMID:31396687
- Cryab: (TS23, immunohistochemistry) PMID:10890982; (TS22, immunohistochemistry) PMID:8072529; 1 more
- Prkci: (TS25, immunohistochemistry) PMID:26212757
- Piezo1: (TS28, immunohistochemistry) PMID:42628829; (TS28, RT-PCR) PMID:42628829; 2 more
- Coro7: (TS24, immunohistochemistry) PMID:15327992
- Sipa1l3: (TS22, RNA in situ) PMID:26231217
- Atf6: (TS22, immunohistochemistry) PMID:21044701; (TS26, immunohistochemistry) PMID:21044701; 1 more
- Rap1b (RAS related protein 1b): (TS28, immunohistochemistry) PMID:26212757
- Dkk2: (TS22, RNA in situ) PMID:15053977; (TS26, RNA in situ) PMID:15053977
- Wnt7a: (TS22, RNA in situ) PMID:15053977; (TS23, RNA in situ) PMID:15053977; 1 more
- Uba2: (TS26, RT-PCR) PMID:29883638; (TS24, RT-PCR) PMID:29883638; 2 more
- Plekhm1: (TS22, RT-PCR) PMID:29883638; (TS26, RT-PCR) PMID:29883638; 2 more
- Ppp2cb: (TS28, western) PMID:18432318
- Tgfb1: (TS25, immunohistochemistry) PMID:1955457; (TS22, immunohistochemistry) PMID:17215516; 1 more
- Ppp1ca: (TS28, western) PMID:18432318; (TS28, RT-PCR) PMID:18432318
- Gabrb3: (TS27, immunohistochemistry) PMID:18985723; (TS24, immunohistochemistry) PMID:18985723
- Cryba1: (TS24, RNA in situ) PMID:29959226; (TS24, immunohistochemistry) PMID:17493607; 3 more
- Pcdh19: (TS23, RNA in situ) PMID:16682261
- Plat: (TS27, immunohistochemistry) PMID:15978259
- Crim1: (TS21, RNA in situ) PMID:10842084; (TS22, RNA in situ) PMID:10842084; 1 more
- Arhgef25: (TS28, western) PMID:21663592; (TS25, immunohistochemistry) PMID:21663592; 1 more
- Polr2a: (TS27, immunohistochemistry) PMID:29959226
- Birc7 (baculoviral IAP repeat-containing 7): (TS27, immunohistochemistry) PMID:26218911; (TS28, RT-PCR) PMID:26218911; 3 more
- Sfrp1: (TS22, RNA in situ) PMID:9739103; (TS23, RNA in situ) PMID:9739103
- Crebbp (CREB binding protein): (TS22, immunohistochemistry) PMID:17467007
- Tmod1: (TS28, knock-in reporter) PMID:25721257
- Pgam2: (TS24, RNA in situ) PMID:40238114
- Opa3: (TS24, immunohistochemistry) PMID:21613372; (TS28, immunohistochemistry) PMID:21613372
- Gje1 (gap junction protein, epsilon 1): (TS28, RNA in situ) PMID:18849090
- Capn10: (TS28, immunohistochemistry) PMID:12634108
- Prkcz (protein kinase C, zeta): (TS25, immunohistochemistry) PMID:26212757
- F11r: (TS28, immunohistochemistry) PMID:17118692; (TS22, immunohistochemistry) PMID:17118692
- Gad1: (TS24, immunohistochemistry) PMID:17969168; (TS27, immunohistochemistry) PMID:17969168; 4 more
- Rmdn3: (TS23, RNA in situ) PMID:18084773; (TS22, RNA in situ) PMID:18084773; 1 more
- Sox1: (TS23, immunohistochemistry) PMID:17306631; (TS23, knock-in reporter) PMID:17306631
- Xbp1: (TS28, immunohistochemistry) PMID:21044701; (TS22, immunohistochemistry) PMID:21044701; 2 more
- Gata3 (GATA binding protein 3): (TS22, knock-in reporter) PMID:30295986; (TS24, knock-in reporter) PMID:30295986
- Tob2: (TS24, immunohistochemistry) PMID:38165569; (TS21, immunohistochemistry) PMID:38165569; 2 more
- Wnt5a (WNT family member 5A): (TS22, RNA in situ) PMID:15053977; (TS26, RNA in situ) PMID:15053977; 1 more
- Irf1: (TS25, immunohistochemistry) PMID:10364426
- Gabbr2: (TS27, immunohistochemistry) PMID:18985723; (TS24, immunohistochemistry) PMID:18985723
- Snai2: (TS23, immunohistochemistry) PMID:26212757; (TS25, immunohistochemistry) PMID:26212757
- Kcnq1ot1: (TS22, RT-PCR) PMID:29883638; (TS27, RT-PCR) PMID:29883638; 2 more
- Mfn2: (TS21, RNA in situ) PMID:29367651; (TS22, RNA in situ) PMID:29367651; 2 more
- Mycn: (TS24, RNA in situ) PMID:2031852; (TS26, RNA in situ) PMID:2031852; 3 more
- Cdkn1a: (TS22, immunohistochemistry) PMID:17215516
- Cdkn1c: (TS23, immunohistochemistry) PMID:23136392; (TS26, immunohistochemistry) PMID:11840349; 2 more
- Frs2: (TS23, immunohistochemistry) PMID:23136392
- Neurl1a: (TS26, RNA in situ) PMID:11997106
- Ccnd3: (TS23, RNA in situ) PMID:11095619
- Smarca5: (TS27, immunohistochemistry) PMID:29959226
- Mmp9: (TS23, RNA in situ) PMID:7493406
- Znhit1: (TS28, immunohistochemistry) PMID:35472217; (TS21, immunohistochemistry) PMID:35472217; 1 more
- Mapk8: (TS27, immunohistochemistry) PMID:18824165
- Atf4 (activating transcription factor 4): (TS22, RNA in situ) PMID:10096021; (TS22, RNA in situ) PMID:10885750; 3 more
- Itgb1 (integrin beta 1 (fibronectin receptor beta)): (TS25, immunohistochemistry) PMID:26212757
- Lrrc32: (TS22, RNA in situ) PMID:8840187
- Dkk1: (TS22, RNA in situ) PMID:15053977; (TS26, RNA in situ) PMID:15053977
- Rnf7 (ring finger protein 7): (TS28, RNA in situ) PMID:29361558
- Sumo1: (TS24, immunohistochemistry) PMID:24706897; (TS22, RT-PCR) PMID:29883638; 7 more
- Mapk1: (TS23, immunohistochemistry) PMID:23136392
- Rhoa: (TS27, immunohistochemistry) PMID:18824165; (TS27, immunohistochemistry) PMID:17653061; 3 more
- Six3: (TS21, RNA in situ) PMID:8575305
- Trpv4: (TS26, immunohistochemistry) PMID:31229503; (TS28, immunohistochemistry) PMID:31229503
- Pitx3: (TS23, RNA in situ) PMID:9328475; (TS25, immunohistochemistry) PMID:19007884; 1 more
- Eif2ak3: (TS24, immunohistochemistry) PMID:21044701; (TS26, immunohistochemistry) PMID:21044701; 2 more
- Gad2: (TS22, immunohistochemistry) PMID:17969168
- Mki67: (TS22, immunohistochemistry) PMID:17215516
- Ppp2r5c: (TS28, RT-PCR) PMID:18432318; (TS28, western) PMID:18432318; 1 more
- Cadm1: (TS27, immunohistochemistry) PMID:21217103; (TS28, immunohistochemistry) PMID:21217103; 1 more
- Ppp2r1a: (TS28, western) PMID:18432318; (TS28, RT-PCR) PMID:18432318; 1 more
- Gli2: (TS23, RNA in situ) PMID:12385751
- Mtor (mechanistic target of rapamycin kinase): (TS22, RT-PCR) PMID:29883638; (TS24, RT-PCR) PMID:29883638; 2 more
- Trpv1: (TS28, immunohistochemistry) PMID:31229503; (TS26, immunohistochemistry) PMID:31229503
- Hspa5: (TS24, immunohistochemistry) PMID:21044701; (TS26, immunohistochemistry) PMID:21044701; 2 more
- Sumo3: (TS24, RT-PCR) PMID:29883638; (TS27, immunohistochemistry) PMID:24706897; 5 more
- Hey2: (TS25, RNA in situ) PMID:10415358
- Irf2: (TS25, immunohistochemistry) PMID:10364426
- Slc32a1 (solute carrier family 32 (GABA vesicular transporter), member 1): (TS24, immunohistochemistry) PMID:18985723; (TS27, immunohistochemistry) PMID:18985723
- Ppp2r1b: (TS28, RT-PCR) PMID:18432318; (TS28, western) PMID:18432318; 1 more
- Tnmd: (TS24, RNA in situ) PMID:12714610; (TS24, immunohistochemistry) PMID:12714610
- Mafg: (TS22, RNA in situ) PMID:36092713
- Hras: (TS21, RNA in situ) PMID:15558479
- Itga5: (TS21, immunohistochemistry) PMID:17306631; (TS23, immunohistochemistry) PMID:17306631
- Slc24a2: (TS28, RT-PCR) PMID:29128492
- Ctnnb1: (TS24, immunohistochemistry) PMID:36092713; (TS24, immunohistochemistry) PMID:15572692; 5 more
- Kras: (TS21, RNA in situ) PMID:15558479
- Cpeb2: (TS24, RNA in situ) PMID:40238114
- Cnn3: (TS28, western) PMID:31992794; (TS24, immunohistochemistry) PMID:31992794
- Pik3c3: (TS25, RT-PCR) PMID:23479732; (TS23, RT-PCR) PMID:23479732; 2 more
- Ppp2r2a: (TS28, western) PMID:18432318; (TS23, immunohistochemistry) PMID:18432318; 1 more
- Capn2: (TS27, immunohistochemistry) PMID:12634108; (TS28, immunohistochemistry) PMID:12634108
- Stat3 (signal transducer and activator of transcription 3): (TS22, immunohistochemistry) PMID:15366002; (TS27, immunohistochemistry) PMID:15366002; 1 more
- Nras: (TS21, RNA in situ) PMID:15558479; (TS23, RNA in situ) PMID:15558479
- Dab1: (TS28, immunohistochemistry) PMID:29361558; (TS28, RNA in situ) PMID:29361558
- Adamts10: (TS27, knock-in reporter) PMID:30201140; (TS24, knock-in reporter) PMID:30201140
- Wnt5b: (TS26, RNA in situ) PMID:15053977; (TS22, RNA in situ) PMID:15053977; 1 more
- Cdc42: (TS22, immunohistochemistry) PMID:17653061; (TS28, RT-PCR) PMID:17653061; 3 more
- Maf: (TS24, immunohistochemistry) PMID:17493607; (TS22, knock-in reporter) PMID:10383433; 5 more
- Cdkn1b: (TS26, immunohistochemistry) PMID:11840349
- Mapk3: (TS23, immunohistochemistry) PMID:23136392
- Slc24a3: (TS28, RT-PCR) PMID:29128492
- Cryga (crystallin, gamma A): (TS22, RNA in situ) PMID:29959226; (TS27, RNA in situ) PMID:29959226; 1 more
- Irf8: (TS26, immunohistochemistry) PMID:10092656; (TS24, immunohistochemistry) PMID:10092656; 1 more
- Capn3: (TS28, immunohistochemistry) PMID:12634108; (TS23, RNA in situ) PMID:18385073; 4 more
- Apc: (TS23, immunohistochemistry) PMID:19515997; (TS21, immunohistochemistry) PMID:19515997
- Slc6a1: (TS27, immunohistochemistry) PMID:18985723; (TS24, immunohistochemistry) PMID:18985723
- Sumo2: (TS27, immunohistochemistry) PMID:24706897; (TS24, immunohistochemistry) PMID:24706897; 1 more
- Lgals3: (TS28, immunohistochemistry) PMID:12649736
- Wnt8b: (TS26, RNA in situ) PMID:15053977; (TS22, RNA in situ) PMID:15053977; 1 more
- Tlr7: (TS24, immunohistochemistry) PMID:40521682; (TS28, immunohistochemistry) PMID:40521682; 1 more
- Rac1: (TS28, western) PMID:17653061; (TS25, immunohistochemistry) PMID:17653061; 5 more
- Ep300: (TS22, immunohistochemistry) PMID:17467007
- Gja1: (TS21, immunohistochemistry) PMID:1315676
- Thbs1: (TS27, immunohistochemistry) PMID:15325561; (TS23, immunohistochemistry) PMID:15325561; 3 more
- Jun: (TS22, immunohistochemistry) PMID:26719333
- Ptpru: (TS22, RNA in situ) PMID:9510027
- Slc24a4: (TS24, RNA in situ) PMID:29128492; (TS28, immunohistochemistry) PMID:29128492; 2 more
- Hspb1 (heat shock protein family B (small) member 1): (TS28, immunohistochemistry) PMID:32420594; (TS27, immunohistochemistry) PMID:32420594; 2 more
- Tulp3 (TUB like protein 3): (TS27, RT-PCR) PMID:29883638; (TS26, RT-PCR) PMID:29883638; 2 more
- Wnt8a: (TS22, RNA in situ) PMID:15053977; (TS23, RNA in situ) PMID:15053977; 1 more
- Eif3k: (TS22, RT-PCR) PMID:29883638; (TS26, RT-PCR) PMID:29883638; 2 more
- Sod1: (TS24, immunohistochemistry) PMID:18716442
- Vim: (TS28, immunohistochemistry) PMID:24142690; (TS25, immunohistochemistry) PMID:26212757
- Cryaa: (TS22, RNA in situ) PMID:29959226; (TS22, RNA in situ) PMID:10885750; 7 more
- Amelx (amelogenin, X-linked): (TS21, immunohistochemistry) PMID:19097165; (TS22, immunohistochemistry) PMID:19097165; 1 more
- Cdh1: (TS21, immunohistochemistry) PMID:17306631; (TS21, immunohistochemistry) PMID:19515997; 1 more
- Akt1: (TS23, immunohistochemistry) PMID:23136392
- Ppp2ca: (TS28, RT-PCR) PMID:18432318; (TS28, western) PMID:18432318
- Smarca4: (TS27, immunohistochemistry) PMID:29959226
- Gtf2ird1: (TS21, immunohistochemistry) PMID:12971990; (TS28, knock-in reporter) PMID:17239664
- Wnt7b: (TS23, RNA in situ) PMID:15053977; (TS22, RNA in situ) PMID:15053977; 1 more
- Ctnna2: (TS21, immunohistochemistry) PMID:8174789
- Rap1a: (TS28, immunohistochemistry) PMID:26212757
- Hmgn2 (high mobility group nucleosomal binding domain 2): (TS28, immunohistochemistry) PMID:18502697; (TS21, immunohistochemistry) PMID:18502697; 1 more
- Scube3: (TS21, knock-in reporter) PMID:20957652
- Dkk3: (TS26, RNA in situ) PMID:15053977; (TS22, RNA in situ) PMID:15053977
- Zswim6: (TS21, immunohistochemistry) PMID:25105228
- Palm: (TS28, immunohistochemistry) PMID:15969763; (TS22, immunohistochemistry) PMID:15969763
- Ppp2r2b: (TS28, western) PMID:18432318; (TS23, immunohistochemistry) PMID:18432318; 1 more
- Usp8: (TS24, immunohistochemistry) PMID:20633544; (TS22, immunohistochemistry) PMID:20633544
- Nes: (TS22, RNA in situ) PMID:10842089; (TS27, RNA in situ) PMID:10842089
- Tdrd7 (tudor domain containing 7): (TS28, immunohistochemistry) PMID:32420594
- Lmnb1: (TS27, immunohistochemistry) PMID:29959226
- Gpsm2: (TS28, RNA in situ) PMID:19122831; (TS26, immunohistochemistry) PMID:19122831; 2 more
- Gpr161: (TS22, RNA in situ) PMID:18250320
- Stat5a: (TS24, RT-PCR) PMID:29883638; (TS22, RT-PCR) PMID:29883638; 2 more
- Thbs3: (TS26, immunohistochemistry) PMID:8288588
- Bnip3: (TS27, RT-PCR) PMID:29883638; (TS24, RT-PCR) PMID:29883638; 2 more
- Ppp1cb: (TS28, western) PMID:18432318
- Bfsp1: (TS27, immunohistochemistry) PMID:18824165
- Pax6: (TS27, RT-PCR) PMID:29883638; (TS22, immunohistochemistry) PMID:32594240; 9 more
- Dcp2 (decapping mRNA 2): (TS22, immunohistochemistry) PMID:38165569; (TS21, immunohistochemistry) PMID:38165569; 1 more
- Prdx6: (TS22, RNA in situ) PMID:16321424; (TS27, immunohistochemistry) PMID:16321424; 4 more
- Smad3: (TS22, immunohistochemistry) PMID:17215516
- Cd44 (CD44 antigen): (TS28, immunohistochemistry) PMID:19853364; (TS24, immunohistochemistry) PMID:19853364; 1 more
- Abi2: (TS26, immunohistochemistry) PMID:15572692; (TS24, immunohistochemistry) PMID:15572692
- Eif3b: (TS21, immunohistochemistry) PMID:38165569
- Piezo2 (piezo-type mechanosensitive ion channel component 2): (TS28, RT-PCR) PMID:42628829; (TS24, RT-PCR) PMID:42628829; 1 more
- Eya1: (TS22, RNA in situ) PMID:9006082
- Caprin2: (TS22, RNA in situ) PMID:26177727; (TS23, immunohistochemistry) PMID:26177727; 2 more
- Mip: (TS24, RNA in situ) PMID:8293667; (TS26, immunohistochemistry) PMID:17377981; 16 more
- Cryg: (TS22, immunohistochemistry) PMID:7882978; (TS22, immunohistochemistry) PMID:24307298; 4 more
- H2ax: (TS25, immunohistochemistry) PMID:25951169; (TS28, immunohistochemistry) PMID:25951169; 1 more
- Nhs: (TS27, immunohistochemistry) PMID:16357105
- Sall1: (TS22, knock-in reporter) PMID:30929925; (TS21, knock-in reporter) PMID:30929925; 3 more
- Sae1: (TS22, RT-PCR) PMID:29883638; (TS26, RT-PCR) PMID:29883638; 2 more
- Id2: (TS24, RNA in situ) PMID:40238114
- Mettl3: (TS27, immunohistochemistry) PMID:40662889; (TS28, immunohistochemistry) PMID:40662889; 1 more
- Hmgn3: (TS27, immunohistochemistry) PMID:18502697; (TS22, immunohistochemistry) PMID:18502697; 2 more
- Cdh2: (TS22, RNA in situ) PMID:12126948; (TS28, RNA in situ) PMID:12126948; 6 more

Further genes annotated to more specific terms (6):
- Afdn (afadin, adherens junction formation factor)
- Etv5 (ets variant 5)
- Jag1 (jagged 1)
- Nectin1 (nectin cell adhesion molecule 1)
- Pou2f1 (POU domain, class 2, transcription factor 1)
- Usp9x (ubiquitin specific peptidase 9, X chromosome)
